Organism: Rattus norvegicus
Source: Gene Ontology annotations
Aspect: molecular function
Evidence codes: IBA biological aspect of ancestor; IDA direct assay; IEA electronic annotation; IMP mutant phenotype; ISO sequence orthology; ISS sequence or structural similarity

Genes annotated directly (6):
- Bin2a (beta-galactosidase-like protein): enables, IEA
- Gba3 (glucosylceramidase beta 3): enables, IBA; ISO
- Glb1 (galactosidase, beta 1): enables, IDA PMID:6811372; IDA PMID:8702598; IMP PMID:8717430; IEA; 2 more
- Glb1l (galactosidase, beta 1-like): enables, IEA; IBA
- Glb1l2 (galactosidase, beta 1-like 2): enables, IEA
- Glb1l3 (galactosidase, beta 1-like 3): enables, IEA; ISS; IBA

GO term: beta-galactosidase activity
Catalysis of the hydrolysis of terminal, non-reducing beta-D-galactose residues in beta-D-galactosides.
Identifier: GO:0004565
Parent terms: is a galactosidase activity
